# RNF2-16625203-MESCS-MOUSE

Organism: Mus musculus (genes given as human orthologs)
Source: Harmonizome dataset ChEA Transcription Factor Targets 2022
Set type: transcription factor
Association: target gene-transcription factor associations from low-throughput or high-throughput transcription factor functional studies
Measurement: association by data aggregation

Genes (851):
COL15A1 PDE3A USP3 CISH EDN1 FOXA1 HOXC8 SLCO3A1 OLFML2A SEMA3A FOSL2 EMILIN2 MAN1A2 MEOX2 LTC4S UCN GRB14 CRMP1 LMO1 PRKCQ CHST8 GHSR CYP26A1 GRIN2A SSTR4
TBX2 FOXC2 TSSK6 CDH11 EOMES SLC24A2 HS3ST3B1 FZD4 SLC1A3 SFRP5 FOXL2 GALR3 GPD1 KCNA1 ENPP1 EN2 KIFC1 RAB31 DUSP7 RASGRF1 PCDHGA12 CBX8 TBX3 KCNK12 FGFR2
GALNT3 RGS20 BCL11A PKP4 GALNT6 GRP LRRTM1 HIVEP3 ATOH8 IER5 TBX20 GRIK2 LMX1B PANX1 NFIX FLT4 KCNS3 EFNA5 GABARAP EIF5A2 HOXB6 PAX3 KY ID3 CHST2
COMMD3 IGF2 GNAO1 ST8SIA3 ZAR1 MAPRE3 MYC HOXC6 GBX2 ASB3 MC4R ROBO2 CREB1 GFRA1 DMRTA1 HOXA2 KCNF1 ESX1 CITED4 HSF4 SIX6 ILF3 RPUSD4 MLF2 PLOD1
ROR2 NUP50 MMRN2 SHC3 CDH4 CBLN2 PRDM1 HOXA1 CDKN2C UBB WDR27 NFIA KIF5C PRKRA CXXC4 FOXF2 PDGFRA HOXA5 CHST11 GALNT12 DPF3 OLIG3 LMX1A HOXA4 BACH2
FOXD1 BCL2L11 PHF13 GABRA2 PCDH1 PODXL HOXD13 DKK1 HES5 SEMA3E MSX2 GTF2IRD2 TMEM50B LMBRD1 PURG TRPC6 HOXD9 HOXC12 BIN1 KLRG1 ANGPT1 SOX7 FLRT2 HS6ST3 COL27A1
DMRTA2 RRS1 ACTR3B LEF1 GTF2H1 TBX15 TDRD1 DAAM2 EBF2 ADM DBX1 SSTR1 AKR1B1 IRX2 RPS6KA4 NKX6-1 PTPRU FOXD4 RAB6B DIO3 NAGS NUDT11 SNAP25 RTN4RL2 GRAP2
FRAS1 FEV BHMT2 LHX5 KCND2 PCDHGB5 SLC16A9 PTPN13 NPTX1 HOXB8 DCBLD2 EDNRB POLE3 INA CAV1 CDS1 PARP12 PAX7 MAFB EPHA7 WNT5A HTR1A STXBP6 PAX1 CABP7
MYNN CNR1 LRIG1 GAP43 TDRKH CACNB2 FIGN DACH1 GDF6 SLC16A2 HOXB7 TBX18 NFIC HMGA2 HHIP NTF3 CC2D1B SIX1 HTR1B ADRB1 SLCO2A1 ISL2 OSR2 YBX2 SYT10
SMO RGS2 PPM1E TOX RNF168 GLRX2 FOXB2 SOX30 MAB21L1 CACNA1E GAB1 SIM1 NEUROG1 CDK5R2 USP1 GATA4 HOXC13 MAP3K5 ADCYAP1R1 LHX2 HMX1 EPHA6 GPSM2 MAB21L2 UBA2
SPRED1 IFRD2 NEFH MAT2A FBXL5 GABRA1 CDH22 GDNF YTHDF2 ABCA4 ROPN1L VPS16 UBE2E1 HOXB1 PCDH10 RPRM SOX4 NEUROD2 NEFL SMAD3 NPAS2 CPNE7 CBS FRZB PCDHGB4
PLCE1 MAP3K1 SHH FBN2 SETD7 COLEC12 OLIG1 PCSK5 BMP4 PLEKHG3 HPS5 CHST5 OTX1 PCSK1 SASH1 MFSD1 TNFRSF19 NEBL PFDN4 ARID5B COL2A1 REM1 SEMA6D GAB2 ALCAM
PCDHGA9 THBD HEY1 SYCP1 LRRTM3 ASCL1 MARCKS ZCWPW1 CYP27B1 PPP1R14C HTR6 RELN CAMK2D ZC3HAV1 DAB1 MDC1 DDAH1 SUPV3L1 COMP UHRF2 PAX8 MOXD1 ARG2 ADRA2B PPP2R2C
RGL3 CLOCK NKX2-6 CYP1B1 FZD6 GP5 CD14 CITED1 NFKBIZ LRFN5 IGFBPL1 MSH4 DTX3L BSX PTGER4 RNF150 PITX3 LHX6 SATB1 GABRA4 PRDM16 MLF1 ZFPM2 EBF1 NPNT
TRAF5 ZIC2 CEBPA NEUROG2 DDIT4L PCDHGA3 PCDHGB6 NR6A1 LRCH4 HOXB13 NOL4 PSMB5 ELOVL4 TPM2 KCNA7 POU3F4 LRIG3 CCBE1 METRNL VGLL2 HSPA1B OVOL1 EBF4 RTN4RL1 ZNRF2
PAX9 TBR1 MAN2A1 MARK3 BMPER EVX2 GABRB1 NSUN3 RASGRF2 PRSS12 OTP CTDSP1 SNX8 ACAT1 ONECUT1 HOXC4 IRX5 TGFBR1 ADAMTS5 DLX4 LEPR HOXA3 BMI1 UNC5D PPM1L
AP3S1 VSX1 RAB20 RASD1 VAV3 SIX3 FGF3 RIPK4 DLK1 CACNA2D3 PMP22 DMGDH NMNAT2 RASA3 BARX2 SLC39A10 TACSTD2 GDF7 EBAG9 TRIM50 PCDHGA11 DMRT2 COL12A1 SEMA5B SCUBE1
SOX21 EFHD1 EGR2 RAET1E CAMK1D SRD5A2 GADD45G GSC ATOH1 RNF2 STK31 MSRB3 ST8SIA4 DMRT1 EN1 SRPK1 NFATC1 PCDHGB7 CRYBA2 PRKAR2B PGD CNTNAP1 AEBP1 ACTRT3 HSPA1A
HSPA5 RYR2 HOXB3 NKX1-2 FGF5 ABCA1 PCDHGC4 HOXC5 CYP24A1 NXN SOX3 FZD2 DGAT2 TCF3 KCTD6 ZFPM1 DNAJA4 HOXA11 KCNJ2 CUEDC1 OLIG2 TMEFF2 SGPP1 SERPINE2 KCNK13
PMAIP1 POU3F2 ST6GAL1 CLCN3 GAD2 NT5E ADCY2 COL19A1 SNX9 LNX2 NPR3 HOXA10 SPSB4 NETO1 SIX2 FXYD7 KIF21A FBN1 HPCAL4 PCDH8 SETDB1 PRDM8 CCK SFRP2 PHF7
WNT2B DLX1 KCNQ3 IRS4 KEL PLSCR4 SUV39H2 WNT7A TEC IGF1R IRX1 PHOX2B IGSF11 CDC50B RPP25 RRN3 SYCP3 DUSP6 AGBL2 TDRD6 EIF4G3 INSM1 NEUROD1 NPY TLX1
BAMBI HOXA6 MRC2 BOC ERP29 PHF6 DISC1 PCDHGA8 WNT1 MYO5A CRADD TIFA IRF5 ADAM32 SVEP1 CDX2 ST6GAL2 WRN TWIST2 GNAL ADAMTS19 PARP9 EPHA5 FGF16 BARX1
GFRA2 LSAMP ATF3 BCL11B ADCY8 FOXA2 NTRK3 CACNG4 RHEBP1 FGF8 MYB HMX3 MAGI3 VAX1 SLC33A1 ONECUT2 FLT3 LOXL3 PRKAG2 FKBP6 DUSP4 NFIL3 HAND1 GATA5 TULP1
IRX3 FZD8 SOX18 TEX12 BAIAP2L1 NEXN KCNA6 LRAT WNT16 PAX6 RSPO1 POU3F3 FOXQ1 DLX2 TRHDE CNIH3 HES1 FLT1 SNX6 MEIS1 PHLDB1 SIDT1 HOXD11 WNT3 CDH2
DLL1 PTPRT BCAN ADRA1D POU4F3 PLOD2 PAX5 PITX1 ZIC4 PKP1 NKX6-2 CDH8 HSPA1L UNC13B ADORA2B TLE1 HMGN3 PABPC4 FLI1 TAL2 CETN3 MTO1 EDARADD HSPA4L IRX4
FZD3 GPHN FNDC3A SLC35F1 APP IL15RA PCDHGA10 PCDHGA2 GNA12 NR2E1 NDUFA13 DDX17 SEZ6L ENTPD2 PDIK1L JUN CDH13 SOX9 EPB41L4B SP8 EVX1 KLHL5 USP25 NRN1 CLSTN1
HELT GRM8 LANCL3 FZD7 FOSB TLX2 ADAMTS1 ZIC1 CXCL12 WNT6 SP7 PHLDA2 LRP8 ALK KLF2 DUSP16 HEY2 STK10 SLITRK3 RAP2B SALL1 BAG2 NES CRHR1 DLL4
KIRREL3 HOXD10 CACNB3 EPB41L1 NEUROG3 PDYN E2F6 PCDH18 BMP3 NTN1 GMFB EDIL3 POU4F2 PAQR9 EGR3 TRPV4 PROX1 HOXC9 LATS2 SCARF2 MLLT3 YAF2 SLC32A1 SLC25A31 DLX3
BDNF ALX3 MSX1 SOX11 FGF9 NKX2-3 DUSP2 AP1B1 TAL1 OXSR1 HAPLN4 ONECUT3 TBX4 AQP11 SLC30A3 DKK2 OSMR SHOX2 NELL1 ISL1 C1QL3 UMPS PYGB CPNE5 FST
OPCML CRISP2 UNC5B LCP1 ALDH1A2 TRAPPC8 PTPRS PAX2 BTBD9 SGPP2 TCF21 GATM GJA1 GTF2F2 AQP3 MMP16 FOXC1 BARHL1 ABHD6 HS3ST1 KLHDC1 KCNC4 SNAI2 CRYZL1 TESC
GRIK1 UNCX NKX2-5 NELL2 DACT1 SMARCA2 NIN POLR2D CBX2 TIAM2 ZBTB32 EPAS1 TRPC4 OCLN NR2F2 PROK2 SLC6A4 LRBA U2AF2 FZD1 CNTFR WT1 PELI2 GATA6 HOXB4
PCDH7 CARD10 DMRT3 GATA3 GRID1 ITSN1 CBX4 NKX2-4 CDKN1C PLXNC1 COL4A2 VAX2 FGFR3 MPDZ GJC1 ATP7B PEG10 CORIN CRABP1 PRKG2 SFRP1 SLC30A2 BMP6 IGFBP5 TRPC5
SEZ6 AVPR1A ASCL2 CCND2 VSIG2 TBX5 PCDHGC3 SLIT2 SEMA6A DPYSL5 TLX3 HOXB2 UNC5C CXCR4 ADCY9 SGCE OTX2 COL4A1 SGK3 CADPS2 TLL1 HES7 VWA2 NKX2-2 GRM7
FRAT1 TIGD5 SLC39A14 ZNRF4 ALS2 IRF2 SPON1 ARHGAP20 HOXC10 HMG20A FOXE1 PCDHGC5 TUFT1 LOXL1 NFIB ACKR2 BMP7 EFNB2 KCNA3 ST8SIA6 UBE2J1 CHST7 NHLH2 HPSE KCNG3
SLC38A4

Study: PMID:16625203
